Organism: Schizosaccharomyces pombe
Source: Gene Ontology annotations
Aspect: biological process
Evidence codes: IBA biological aspect of ancestor

Genes annotated directly (2):
- btn1 (battenin CLN3 family protein): involved in, IBA
- chc1 (clathrin heavy chain Chc1): involved in, IBA

Further genes annotated to more specific terms (49):
- clc1 (clathrin light chain Clc1)
- myo52 (myosin type V)
- arp2 (ARP2/3 actin-organizing complex actin-related protein subunit Arp2)
- arc1 (ARP2/3 actin-organizing complex WD repeat subunit Sop2)
- arp3 (ARP2/3 actin-organizing complex actin-related protein subunit Arp3)
- fim1 (fimbrin)
- SPOM_SPBC557.05 (arrestin, meiosis specific)
- lsb5 (protein lsb5)
- ucp7 (UBA/TPR/DNAJ domain protein Ucp7)
- ubc4 (ubiquitin-conjugating enzyme Ubc4)
- shd1 (Sla1 family protein Shd1)
- SPOM_SPBC19C2.10 (BAR adaptor protein)
- pal2
- vrp1 (verprolin)
- lsb4 (actin cortical patch component Lsb4)
- arc2 (ARP2/3 actin-organizing complex subunit Arc34)
- aly2 (arrestin Aly1-like protein)
- end3 (actin cortical patch component End3)
- apm4 (AP-2 adaptor complex subunit Apm4)
- bzz1 (diacylglycerol-binding protein Bzz1)
- rcr1 (protein Rcr1)
- any2 (arrestin-related substrate adaptor Any2)
- aly3 (arrestin-related substrate adaptor Aly3)
- wsp1 (actin assembly factor)
- aps2 (AP-2 adaptor complex subunit Aps2)
- aly1 (arrestin-related trafficking adapter)
- ede1 (EPS15 repeat-containing family actin cortical patch component protein)
- vps1 (dynamin family protein Vps1)
- syp1 (cytoskeletal protein Syp1)
- gef1 (RhoGEF for Cdc42 (Gef1))
- any1 (arrestin-related substrate adaptor Any1)
- irc6 (recombination protein Irc6)
- yap18 (ENTH/VHS domain protein)
- end4 (clathrin adaptor End4)
- apl1 (AP-2 adaptor complex subunit Apl1)
- dip1
- ent1 (epsin)
- ubi1 (ubiquitin-60S ribosomal protein L40 fusion protein)
- pub1 (HECT-type ubiquitin-protein ligase E3 Pub1)
- mug170 (arrestin family membrane adaptor Mug170)
- rod1 (arrestin/PY protein 1)
- myo1 (myosin I myo1)
- arc4 (ARP2/3 actin-organizing complex subunit Arc4)
- scd1 (RhoGEF Scd1)
- mug137 (BAR adaptor protein Mug137)
- arc5 (ARP2/3 actin-organizing complex subunit Arc5)
- act1 (actin)
- arc3 (ARP2/3 actin-organizing complex subunit Arc21)
- apl3 (AP-2 adaptor complex subunit Alp3)

GO term: receptor-mediated endocytosis
An endocytosis process in which cell surface receptors ensure specificity of transport. A specific receptor on the cell surface binds tightly to the extracellular macromolecule (the ligand) that it recognizes; the plasma-membrane region containing the receptor-ligand complex then undergoes endocytosis, forming a transport vesicle containing the receptor-ligand complex and excluding most other plasma-membrane proteins. Receptor-mediated endocytosis generally occurs via clathrin-coated pits and vesicles.
Identifier: GO:0006898
Synonyms: receptor mediated endocytosis
Parent terms: is a endocytosis; is a vesicle-mediated transport
Child terms with annotated genes: clathrin-dependent endocytosis (50)
